Factor: RARA (retinoic acid receptor alpha) (part 1 of 8)
Species: Homo sapiens
Database: GTRD 20.06
Method: at least one ChIP-seq meta-cluster of the factor in the promoter, -1000 to +100 bp from the transcription start site

Bound genes (21449):
A1BG, A1BG-AS1, A1CF, A2M, A2M-AS1, AAAS, AACS, AADAC, AADACL4, AADACP1, AADAT, AAGAB, AAK1, AAMDC, AAMP, AANAT, AAR2, AARD, AARS1, AARS2, AARSD1, AASDH, AASDHPPT, AASS, AATBC,
AATF, ABALON, ABAT, ABCA1, ABCA10, ABCA11P, ABCA12, ABCA15P, ABCA17P, ABCA2, ABCA3, ABCA4, ABCA5, ABCA6, ABCA7, ABCA8, ABCB10, ABCB4, ABCB6, ABCB7, ABCB8, ABCB9, ABCC1, ABCC10, ABCC12,
ABCC2, ABCC3, ABCC4, ABCC5, ABCC6, ABCC6P1, ABCC6P2, ABCC9, ABCD1, ABCD1P2, ABCD2, ABCD3, ABCD4, ABCE1, ABCF1, ABCF2, ABCF3, ABCG1, ABCG2, ABCG4, ABHD1, ABHD10, ABHD11, ABHD12, ABHD13,
ABHD14A, ABHD14A-ACY1, ABHD14B, ABHD15, ABHD16A, ABHD17A, ABHD17B, ABHD17C, ABHD18, ABHD2, ABHD3, ABHD4, ABHD5, ABHD6, ABHD8, ABI2, ABI3, ABITRAM, ABL1, ABL2, ABLIM1, ABLIM2, ABLIM3, ABR, ABRA,
ABRACL, ABRAXAS1, ABRAXAS2, ABT1, ABTB1, ABTB2, ABTB3, AC000035.1, AC000041.2, AC000403.1, AC001226.1, AC002128.2, AC002310.2, AC002310.4, AC002368.1, AC002456.1, AC002470.1, AC002480.4, AC002511.1, AC003070.1, AC003101.2, AC003102.1, AC003685.1, AC003986.2, AC003991.1,
AC004069.1, AC004080.4, AC004156.1, AC004233.1, AC004233.2, AC004233.3, AC004241.4, AC004253.2, AC004263.1, AC004466.1, AC004466.2, AC004471.1, AC004520.1, AC004528.1, AC004597.1, AC004637.1, AC004771.3, AC004771.4, AC004803.1, AC004817.3, AC004825.2, AC004832.5, AC004839.2, AC004854.2, AC004870.4,
AC004877.1, AC004895.1, AC004908.2, AC004946.2, AC005008.2, AC005041.3, AC005154.3, AC005224.1, AC005225.2, AC005229.4, AC005280.1, AC005288.1, AC005329.2, AC005332.1, AC005332.4, AC005342.1, AC005342.2, AC005379.1, AC005520.5, AC005523.1, AC005529.1, AC005540.1, AC005562.1, AC005606.2, AC005609.2,
AC005609.5, AC005614.1, AC005618.2, AC005625.1, AC005632.3, AC005696.1, AC005740.4, AC005746.2, AC005746.3, AC005759.1, AC005779.2, AC005785.1, AC005786.2, AC005828.4, AC005837.4, AC005845.1, AC005920.1, AC005920.4, AC005921.2, AC005954.2, AC006026.3, AC006063.1, AC006064.1, AC006111.1, AC006115.1,
AC006157.1, AC006238.1, AC006249.1, AC006372.2, AC006449.2, AC006449.6, AC006483.2, AC006504.7, AC006511.4, AC006538.1, AC006566.1, AC006581.1, AC007029.1, AC007100.1, AC007114.2, AC007216.2, AC007223.1, AC007250.1, AC007292.3, AC007347.1, AC007375.3, AC007384.1, AC007405.2, AC007493.2, AC007497.1,
AC007563.2, AC007601.2, AC007637.1, AC007638.1, AC007663.3, AC007686.2, AC007686.3, AC007834.1, AC007849.1, AC007881.2, AC007881.3, AC007923.4, AC007950.2, AC007953.1, AC007993.2, AC008035.1, AC008060.2, AC008060.4, AC008115.1, AC008403.3, AC008406.3, AC008413.2, AC008438.2, AC008440.3, AC008443.4,
AC008494.3, AC008543.5, AC008569.1, AC008572.1, AC008592.2, AC008608.2, AC008622.2, AC008667.1, AC008667.3, AC008667.4, AC008676.1, AC008686.1, AC008734.2, AC008735.1, AC008735.2, AC008736.2, AC008738.1, AC008738.5, AC008738.6, AC008742.1, AC008750.5, AC008764.6, AC008764.7, AC008808.1, AC008875.1,
AC008895.1, AC008897.2, AC008992.1, AC009041.1, AC009055.2, AC009061.1, AC009065.1, AC009065.5, AC009065.7, AC009086.2, AC009087.1, AC009088.3, AC009093.4, AC009093.6, AC009097.3, AC009097.4, AC009102.2, AC009118.2, AC009126.1, AC009133.2, AC009133.4, AC009145.2, AC009163.6, AC009163.7, AC009229.3,
AC009269.5, AC009271.1, AC009292.2, AC009309.1, AC009336.1, AC009403.2, AC009407.1, AC009495.3, AC009560.1, AC009570.1, AC009630.2, AC009654.1, AC009686.1, AC009720.1, AC009812.1, AC009950.1, AC009951.5, AC009961.1, AC010105.1, AC010163.1, AC010198.1, AC010201.1, AC010205.1, AC010271.2, AC010280.1,
AC010319.3, AC010319.5, AC010327.5, AC010333.3, AC010335.1, AC010336.1, AC010336.2, AC010336.3, AC010487.3, AC010504.1, AC010542.4, AC010542.5, AC010634.1, AC010654.1, AC010719.1, AC010735.2, AC010745.2, AC010745.4, AC010761.2, AC010761.4, AC010761.5, AC010761.6, AC010768.4, AC010913.1, AC010969.1,
AC010973.2, AC010976.1, AC010980.1, AC010997.2, AC010997.3, AC010997.5, AC011005.4, AC011257.1, AC011333.1, AC011374.2, AC011445.2, AC011450.1, AC011455.1, AC011461.1, AC011462.2, AC011466.1, AC011466.3, AC011468.3, AC011468.5, AC011491.3, AC011498.1, AC011498.2, AC011498.3, AC011498.6, AC011516.1,
AC011518.1, AC011586.1, AC011676.4, AC011731.1, AC011747.2, AC011815.1, AC011840.3, AC012038.2, AC012150.1, AC012181.2, AC012291.2, AC012306.2, AC012307.1, AC012313.7, AC012313.9, AC012358.3, AC012368.1, AC012409.1, AC012442.2, AC012485.1, AC012506.2, AC012511.1, AC012531.1, AC012557.1, AC012615.1,
AC012615.4, AC012676.3, AC013394.1, AC013401.1, AC013436.1, AC013509.1, AC013546.1, AC013549.3, AC013553.4, AC013565.3, AC013724.1, AC013726.1, AC013727.1, AC013731.1, AC013762.1, AC015522.1, AC015660.2, AC015660.3, AC015712.1, AC015712.4, AC015726.2, AC015795.1, AC015802.1, AC015802.4, AC015802.5,
AC015813.1, AC015813.4, AC015819.2, AC015849.2, AC015871.4, AC015912.1, AC015912.3, AC015917.2, AC015923.1, AC015936.2, AC015967.1, AC016027.1, AC016257.1, AC016405.2, AC016526.4, AC016556.1, AC016586.1, AC016737.2, AC016738.1, AC016773.1, AC016822.1, AC016831.1, AC016876.3, AC016885.2, AC016999.1,
AC017076.1, AC017083.1, AC017100.1, AC017104.1, AC017116.1, AC018521.2, AC018521.4, AC018521.6, AC018553.1, AC018553.2, AC018558.1, AC018653.1, AC018653.3, AC018730.1, AC018731.1, AC018755.1, AC018761.3, AC018766.1, AC018904.2, AC018926.2, AC019080.5, AC019118.2, AC019131.1, AC019254.1, AC019254.2,
AC019257.2, AC020558.1, AC020659.2, AC020743.2, AC020765.2, AC020891.2, AC020900.1, AC020905.1, AC020910.5, AC020922.4, AC020931.1, AC020978.4, AC021016.3, AC021087.4, AC021188.1, AC021422.1, AC021491.3, AC021549.1, AC021594.2, AC021678.2, AC022001.3, AC022007.1, AC022098.2, AC022098.4, AC022113.1,
AC022140.1, AC022146.2, AC022150.2, AC022154.1, AC022182.1, AC022201.2, AC022364.1, AC022400.4, AC022498.1, AC022509.3, AC022509.4, AC022511.1, AC022523.1, AC022613.2, AC022784.3, AC022784.6, AC022915.3, AC022916.1, AC023034.1, AC023078.1, AC023137.1, AC023158.2, AC023300.1, AC023302.1, AC023389.1,
AC023403.1, AC023442.3, AC023469.2, AC023481.1, AC023509.3, AC023511.1, AC023790.2, AC023794.6, AC023906.2, AC023906.3, AC024267.6, AC024270.2, AC024361.3, AC024451.4, AC024575.1, AC024581.1, AC024619.1, AC024909.1, AC025031.4, AC025048.1, AC025162.1, AC025162.2, AC025165.4, AC025165.5, AC025259.1,
AC025262.1, AC025280.1, AC025287.2, AC025370.1, AC025437.3, AC025437.5, AC025442.1, AC025465.1, AC025465.3, AC025465.4, AC025575.1, AC025766.1, AC025810.1, AC026108.1, AC026124.2, AC026191.1, AC026202.2, AC026202.3, AC026401.1, AC026401.2, AC026458.2, AC026461.3, AC026470.2, AC026471.1, AC026688.2,
AC026691.1, AC026726.1, AC026740.1, AC026765.2, AC026770.1, AC026803.2, AC026954.3, AC027031.2, AC027277.2, AC027279.2, AC027288.1, AC027290.1, AC027307.1, AC027449.1, AC027601.3, AC027644.3, AC027682.2, AC027682.3, AC027682.4, AC027682.5, AC027682.6, AC027688.2, AC027801.1, AC027804.1, AC032019.1,
AC034102.3, AC034102.6, AC034223.1, AC034226.1, AC034229.4, AC034232.2, AC037486.1, AC040174.1, AC040174.2, AC040914.1, AC044798.2, AC044802.2, AC044849.1, AC048341.2, AC048382.6, AC048383.1, AC048387.1, AC051619.4, AC051619.6, AC051619.8, AC051649.1, AC053503.5, AC055717.2, AC055811.3, AC060234.1,
AC060766.6, AC062015.1, AC063944.3, AC063962.1, AC063976.1, AC063977.6, AC064801.1, AC064805.1, AC064807.3, AC064834.1, AC064836.3, AC067747.1, AC067750.1, AC067751.1, AC067852.3, AC067930.1, AC067960.1, AC068025.1, AC068057.1, AC068189.1, AC068205.2, AC068385.1, AC068418.1, AC068473.5, AC068483.1,
AC068580.1, AC068594.1, AC068675.1, AC068724.1, AC068790.6, AC068831.6, AC068987.2, AC068993.2, AC069120.1, AC069148.1, AC069185.1, AC069213.1, AC069437.1, AC069444.1, AC072062.1, AC073046.1, AC073257.1, AC073263.2, AC073283.2, AC073288.2, AC073311.1, AC073314.1, AC073343.2, AC073389.1, AC073476.4,
AC073508.3, AC073610.2, AC073655.1, AC073842.1, AC073842.2, AC073896.4, AC073957.1, AC073964.1, AC073987.1, AC074032.1, AC074044.1, AC074050.2, AC074050.3, AC074135.1, AC074212.1, AC074257.1, AC074286.1, AC074327.1, AC076968.1, AC078802.1, AC078846.1, AC078850.2, AC078880.1, AC078909.1, AC078929.1,
AC078962.3, AC079031.1, AC079070.1, AC079171.1, AC079174.1, AC079305.1, AC079305.3, AC079313.2, AC079336.1, AC079336.4, AC079414.3, AC079447.1, AC079610.1, AC079766.1, AC079896.1, AC079949.1, AC079949.2, AC080013.5, AC080038.2, AC083801.2, AC083843.2, AC083880.1, AC083900.1, AC084018.1, AC084018.2,
AC084082.1, AC084125.1, AC084125.3, AC084781.2, AC084809.1, AC084871.1, AC087235.2, AC087239.1, AC087257.1, AC087276.2, AC087277.2, AC087289.2, AC087289.5, AC087388.1, AC087392.5, AC087521.3, AC087612.1, AC087623.2, AC087749.2, AC087752.3, AC090115.1, AC090229.1, AC090260.1, AC090360.1, AC090517.2,
AC090527.3, AC090587.2, AC090589.2, AC090607.5, AC090617.1, AC090630.1, AC090679.2, AC090680.1, AC090692.1, AC090826.2, AC090844.2, AC090912.1, AC090948.2, AC090970.2, AC091045.1, AC091053.2, AC091179.1, AC091180.5, AC091212.1, AC091271.1, AC091493.1, AC091564.6, AC091729.2, AC091820.2, AC091965.1,
AC091965.4, AC091979.2, AC092068.1, AC092070.1, AC092117.1, AC092118.2, AC092119.3, AC092120.1, AC092138.2, AC092140.1, AC092142.2, AC092143.2, AC092171.4, AC092431.1, AC092468.1, AC092535.4, AC092542.1, AC092567.1, AC092652.2, AC092673.1, AC092675.1, AC092675.2, AC092720.1, AC092807.3, AC092810.3,
AC092813.2, AC092849.2, AC092925.1, AC092941.2, AC092944.1, AC093117.1, AC093152.1, AC093248.1, AC093249.2, AC093424.1, AC093503.1, AC093503.2, AC093512.1, AC093523.1, AC093620.1, AC093627.3, AC093702.1, AC093725.1, AC093732.1, AC093732.2, AC093734.1, AC093904.1, AC093915.1, AC095057.2, AC096649.1,
AC096669.1, AC096736.1, AC096920.1, AC096992.2, AC097065.2, AC097173.2, AC097372.1, AC097381.3, AC097532.2, AC097639.1, AC097641.2, AC097724.1, AC098614.1, AC098828.2, AC098850.2, AC098934.4, AC099063.1, AC099313.1, AC099343.2, AC099508.1, AC099524.1, AC099541.1, AC099552.3, AC099567.1, AC099684.3,
AC099811.5, AC100778.3, AC100791.1, AC100791.2, AC100791.3, AC100793.2, AC100830.2, AC100832.2, AC100835.1, AC100871.2, AC100872.2, AC103591.3, AC103691.2, AC103702.1, AC103724.3, AC103952.1, AC104002.3, AC104123.1, AC104151.1, AC104187.1, AC104233.1, AC104316.2, AC104365.3, AC104393.1, AC104461.1,
AC104521.1, AC104534.1, AC104564.2, AC104564.3, AC104564.4, AC104662.2, AC104695.4, AC104794.3, AC104985.2, AC105020.1, AC105020.6, AC105046.1, AC105105.1, AC105105.3, AC105137.2, AC105275.2, AC105345.1, AC105389.1, AC105390.1, AC105393.1, AC105935.1, AC106028.2, AC106739.1, AC106745.1, AC106789.1,
AC106791.2, AC106799.1, AC106820.4, AC106871.1, AC106874.1, AC106886.3, AC106892.1, AC107072.1, AC107373.2, AC107884.2, AC107982.2, AC108002.1, AC108025.1, AC108058.1, AC108134.2, AC108134.3, AC108136.1, AC108472.1, AC108673.2, AC108751.4, AC108865.1, AC108868.2, AC109439.2, AC109462.3, AC109471.1,
AC109597.2, AC110285.4, AC110285.5, AC110285.6, AC110769.1, AC110769.2, AC110792.2, AC111149.2, AC111182.1, AC112219.2, AC112220.2, AC112236.2, AC112495.1, AC112721.2, AC112907.1, AC112907.3, AC113143.1, AC113146.1, AC113391.1, AC113391.2, AC113398.2, AC114271.1, AC114401.1, AC114488.3, AC114489.1,
AC114730.1, AC114803.1, AC114808.1, AC114956.1, AC114956.3, AC116025.2, AC116036.2, AC116312.1, AC116348.3, AC116351.2, AC117394.2, AC117498.1, AC118553.1, AC118658.1, AC118754.2, AC118755.2, AC119396.1, AC119403.1, AC119427.1, AC119677.1, AC120024.1, AC120498.9, AC121338.2, AC121757.1, AC121761.2,
AC123595.1, AC123595.2, AC124067.1, AC124067.4, AC124276.1, AC124283.1, AC124283.3, AC124861.1, AC125494.1, AC125613.1, AC126407.1, AC126696.1, AC126755.3, AC126763.1, AC126773.6, AC127002.2, AC127024.2, AC127024.3, AC127029.2, AC127496.2, AC127496.5, AC127522.1, AC127537.1, AC128687.2, AC128709.1,
AC128709.3, AC129510.1, AC130343.2, AC131009.2, AC131211.1, AC131212.1, AC131235.3, AC131254.2, AC132872.1, AC132938.1, AC133550.3, AC133552.5, AC133919.1, AC133919.2, AC134043.2, AC134312.3, AC134312.6, AC134349.1, AC134682.1, AC134772.1, AC135048.3, AC135050.5, AC135178.4, AC135782.2, AC135782.3,
AC136424.2, AC136475.5, AC136475.7, AC136618.1, AC136698.1, AC137590.1, AC137590.2, AC137630.3, AC137834.2, AC137894.1, AC138028.5, AC138123.1, AC138207.4, AC138230.1, AC138393.3, AC138466.1, AC138466.3, AC138512.1, AC138932.2, AC138932.5, AC139100.1, AC139149.1, AC139493.2, AC139530.1, AC139718.2,
AC139887.1, AC140118.1, AC142472.1, AC144836.1, AC145207.1, AC145207.2, AC145207.7, AC145285.3, AC145285.6, AC147067.1, AC147067.2, AC211476.2, AC231533.1, AC233728.1, AC233992.1, AC233992.3, AC239799.1, AC242426.2, AC242426.3, AC242988.1, AC243547.2, AC243571.2, AC243585.2, AC243829.1, AC243830.2,
AC243960.1, AC244453.2, AC244517.11, AC245014.1, AC245014.3, AC245052.1, AC245060.2, AC245140.2, AC246785.3, AC254629.1, AC254633.1, ACAA1, ACAA2, ACACA, ACACB, ACAD10, ACAD11, ACAD8, ACAD9, ACADL, ACADM, ACADS, ACADSB, ACADVL, ACAP1,
ACAP2, ACAP3, ACAT1, ACAT2, ACBD3, ACBD4, ACBD5, ACBD7, ACCS, ACD, ACE2, ACE2-DT, ACER2, ACER3, ACHE, ACIN1, ACKR2, ACKR3, ACLY, ACO1, ACO2, ACOT11, ACOT13, ACOT2, ACOT6,
ACOT7, ACOT8, ACOT9, ACOX1, ACOX2, ACOX3, ACOXL, ACP1, ACP2, ACP3, ACP5, ACP6, ACSBG2, ACSF2, ACSF3, ACSL1, ACSL3, ACSL4, ACSL5, ACSL6, ACSL6-AS1, ACSM1, ACSM2A, ACSM2B, ACSM3,
ACSS1, ACSS2, ACSS3, ACTA1, ACTA2, ACTB, ACTG1, ACTG1P23, ACTG1P25, ACTL6A, ACTL6B, ACTL8, ACTMAP, ACTN1, ACTN1-DT, ACTN2, ACTN3, ACTN4, ACTR10, ACTR1A, ACTR1B, ACTR2, ACTR3, ACTR3B, ACTR3C,
ACTR5, ACTR6, ACTR8, ACVR1, ACVR1B, ACVR1C, ACVR2A, ACVR2B, ACVR2B-AS1, ACVRL1, ACY1, ACY3, ACYP1, ACYP2, AD000671.3, ADA, ADA2, ADAD1, ADAD2, ADAM10, ADAM11, ADAM12, ADAM15, ADAM17, ADAM18,
ADAM22, ADAM28, ADAM29, ADAM32, ADAM33, ADAM9, ADAMTS1, ADAMTS10, ADAMTS14, ADAMTS15, ADAMTS16, ADAMTS16-DT, ADAMTS17, ADAMTS19, ADAMTS2, ADAMTS3, ADAMTS6, ADAMTS7, ADAMTS7P3, ADAMTS7P4, ADAMTS9, ADAMTS9-AS1, ADAMTS9-AS2, ADAMTSL1, ADAMTSL4,
ADAMTSL4-AS2, ADAMTSL5, ADAP1, ADAP2, ADAR, ADARB1, ADARB2, ADAT1, ADAT2, ADAT3, ADCK2, ADCK5, ADCY10, ADCY3, ADCY4, ADCY6, ADCY6-DT, ADCY7, ADCY9, ADD1, ADD2, ADD3, ADD3-AS1, ADGB, ADGB-DT,
ADGRA2, ADGRA3, ADGRB2, ADGRB3, ADGRD1, ADGRD2, ADGRE2, ADGRE3, ADGRE5, ADGRF3, ADGRG1, ADGRG3, ADGRG5, ADGRG6, ADGRL1, ADGRL1-AS1, ADGRL2, ADGRL3, ADGRL4, ADGRV1, ADH1A, ADH1C, ADH4, ADH5, ADHFE1,
ADI1, ADIPOQ, ADIPOR1, ADIPOR2, ADIRF, ADISSP, ADK, ADM, ADM5, ADNP, ADNP-AS1, ADNP2, ADO, ADORA1, ADORA2A, ADORA2A-AS1, ADORA2B, ADORA3, ADPGK, ADPGK-AS1, ADPRHL1, ADPRM, ADPRS, ADRA1A, ADRA1B,
ADRA1D, ADRA2A, ADRA2B, ADRA2C, ADRB1, ADRM1, ADSL, ADSS1, ADSS2, ADTRP, AEBP2, AEN, AF038458.2, AF111167.1, AF111169.2, AF124730.1, AF129075.2, AF129408.1, AF186192.3, AF213884.3, AF240627.1, AFAP1L2, AFDN, AFF1, AFF2,
AFF4, AFF4-DT, AFG1L, AFG2A, AFG2B, AFG3L1P, AFG3L2, AFMID, AFP, AFTPH, AGA, AGAP1, AGAP1-IT1, AGAP11, AGAP2, AGAP2-AS1, AGAP3, AGBL1-AS1, AGBL2, AGBL3, AGBL5, AGBL5-AS1, AGFG1, AGFG2, AGGF1,
AGK, AGK-DT, AGL, AGMAT, AGO1, AGO2, AGO3, AGO4, AGPAT1, AGPAT2, AGPAT3, AGPAT4, AGPAT5, AGPS, AGPS-DT, AGRN, AGRP, AGT, AGTPBP1, AGTRAP, AGXT, AHCTF1, AHCY, AHCYL1, AHCYL2,
AHDC1, AHI1, AHI1-DT, AHNAK, AHR, AHRR, AHSA1, AHSA2P, AHSG, AIDA, AIF1, AIF1L, AIFM1, AIFM2, AIFM3, AIG1, AIG1P1, AIM2, AIMP1, AIMP2, AIP, AIRE, AIRIM, AJ006995.1, AJ009632.2,
AJAP1, AJM1, AJUBA, AK1, AK2, AK3, AK3P3, AK4, AK6, AK7, AK9, AKAIN1, AKAP1, AKAP1-DT, AKAP10, AKAP11, AKAP12, AKAP13, AKAP17A, AKAP19, AKAP2, AKAP5, AKAP6, AKAP7, AKAP8,
AKAP8L, AKAP9, AKIP1, AKIRIN1, AKIRIN2, AKNA, AKR1A1, AKR1B1, AKR1C1, AKR1C4, AKR1D1, AKR7A2, AKT1, AKT1S1, AKT2, AKT3, AKTIP, AL008628.1, AL008635.1, AL008718.2, AL008733.1, AL009181.1, AL020996.1, AL020997.2, AL021578.1,
AL021878.2, AL021937.4, AL022157.1, AL022313.2, AL022328.3, AL022334.2, AL022341.2, AL023803.3, AL023806.1, AL023881.1, AL024474.2, AL024497.1, AL031123.2, AL031186.1, AL031274.1, AL031432.3, AL031587.3, AL031593.1, AL031600.3, AL031663.3, AL031665.2, AL031668.1, AL031710.2, AL031848.1, AL031848.2,
AL033379.1, AL033528.2, AL034374.1, AL034428.1, AL034548.1, AL035404.2, AL035420.3, AL049541.2, AL049597.2, AL049748.1, AL049775.2, AL049780.2, AL049794.2, AL049796.1, AL049812.2, AL049840.4, AL049874.3, AL050320.1, AL050403.2, AL050404.1, AL078587.1, AL080276.2, AL096814.1, AL109614.1, AL109811.1,
AL109811.4, AL109930.1, AL109935.1, AL109945.1, AL109976.1, AL117332.1, AL117335.1, AL117379.1, AL118508.2, AL118558.3, AL121672.1, AL121761.1, AL121790.2, AL121796.1, AL121820.2, AL121829.2, AL121845.4, AL121906.1, AL121944.1, AL121970.1, AL121985.1, AL121987.1, AL122023.1, AL122125.1, AL132655.3,
AL132711.1, AL132712.1, AL132857.1, AL133215.1, AL133297.1, AL133304.1, AL133343.1, AL133346.1, AL133387.1, AL133396.2, AL133481.1, AL133492.1, AL133551.1, AL135905.1, AL135999.3, AL136131.3, AL136141.1, AL136172.1, AL136181.1, AL136301.1, AL136309.4, AL137009.1, AL137024.1, AL137027.1, AL137060.3,
AL137078.2, AL137796.1, AL137798.1, AL137802.2, AL137804.1, AL137856.1, AL138760.1, AL138762.1, AL138831.1, AL138831.2, AL138885.2, AL138895.1, AL138900.1, AL138966.2, AL138995.1, AL139035.1, AL139099.4, AL139120.1, AL139161.1, AL139230.1, AL139246.4, AL139246.5, AL139286.2, AL139288.1, AL139317.1,
AL139383.1, AL139384.2, AL139412.1, AL139420.2, AL139424.1, AL139807.1, AL157371.1, AL157392.4, AL157392.5, AL157400.3, AL157400.5, AL157414.1, AL157762.1, AL157813.1, AL157888.1, AL158071.4, AL158151.3, AL158152.2, AL158211.2, AL158211.3, AL158832.1, AL158835.2, AL158847.1, AL160006.1, AL160035.1,
AL160290.1, AL160291.1, AL160313.1, AL160408.2, AL160411.1, AL161421.1, AL161640.1, AL161668.1, AL161668.4, AL161669.1, AL161729.1, AL161756.1, AL161757.2, AL161772.1, AL161891.1, AL161908.2, AL161937.1, AL161938.1, AL162231.2, AL162258.2, AL162274.1, AL162311.3, AL162386.2, AL162412.1, AL162424.1,
AL162464.1, AL162497.1, AL162713.1, AL163953.1, AL352984.1, AL353612.1, AL353622.2, AL353658.2, AL353708.1, AL353708.3, AL353732.1, AL353747.2, AL353771.1, AL353801.3, AL353803.4, AL354707.1, AL354811.1, AL354813.1, AL354836.1, AL354861.3, AL354892.1, AL354892.2, AL354919.2, AL355001.2, AL355075.4,
AL355076.2, AL355297.2, AL355303.1, AL355310.3, AL355490.2, AL355526.1, AL355537.1, AL355581.1, AL355803.1, AL355816.1, AL355834.1, AL355870.1, AL356017.1, AL356309.1, AL356309.2, AL356310.1, AL356414.1, AL356441.1, AL356488.2, AL356652.1, AL356753.1, AL356859.1, AL357033.3, AL357078.1, AL357314.1,
AL357552.2, AL357673.2, AL358115.1, AL358472.4, AL358473.1, AL358613.2, AL358790.1, AL358933.1, AL359182.1, AL359237.1, AL359258.2, AL359317.1, AL359397.1, AL359710.1, AL359711.2, AL359764.1, AL359878.1, AL359915.1, AL360012.1, AL360268.1, AL360268.2, AL360270.3, AL365295.1, AL365356.3, AL365356.4,
AL365436.2, AL390195.1, AL390294.1, AL390860.1, AL390866.1, AL391069.3, AL391097.2, AL391262.1, AL392046.1, AL392083.1, AL392172.1, AL442125.2, AL442128.2, AL445288.1, AL445471.2, AL445645.1, AL445685.1, AL449266.1, AL449423.1, AL450344.2, AL450344.3, AL450468.1, AL450468.2, AL450990.1, AL450992.1,
AL451042.1, AL451069.2, AL451085.1, AL512380.2, AL512598.1, AL512604.3, AL512625.2, AL513165.1, AL513190.1, AL513211.1, AL513320.1, AL513324.1, AL513327.1, AL583722.2, AL583803.1, AL589642.2, AL589935.1, AL589990.1, AL590133.1, AL590302.1, AL590666.3, AL590705.1, AL590714.1, AL590787.1, AL591030.1,
AL591845.1, AL591848.3, AL592071.1, AL592146.1, AL592166.1, AL592295.4, AL592301.1, AL592402.1, AL592430.2, AL592431.1, AL592431.2, AL592494.2, AL596094.1, AL596244.1, AL596442.2, AL606468.1, AL606970.1, AL611929.1, AL627171.1, AL645608.1, AL645924.1, AL645939.4, AL645941.1, AL645941.3, AL662844.3,
AL662844.4, AL663074.1, AL669970.2, AL691403.2, AL691432.2, AL691482.3, AL713866.1, AL731533.1, AL731577.2, AL731684.1, AL732314.4, AL732314.6, AL807740.1, AL807757.2, AL844908.1, AL844908.2, AL928654.2, AL928921.1, ALAD, ALAS1, ALB, ALCAM, ALDH16A1, ALDH18A1, ALDH1A2,
ALDH1A3-AS1, ALDH1B1, ALDH1L1, ALDH1L1-AS2, ALDH1L2, ALDH2, ALDH3A1, ALDH3A2, ALDH3B1, ALDH3B2, ALDH4A1, ALDH5A1, ALDH6A1, ALDH7A1, ALDH9A1, ALDOA, ALDOC, ALG1, ALG10, ALG10B, ALG11, ALG12, ALG13, ALG14, ALG1L10P,
ALG1L1P, ALG1L2, ALG1L9P, ALG2, ALG3, ALG5, ALG6, ALG8, ALG9, ALK, ALKAL1, ALKBH1, ALKBH2, ALKBH3, ALKBH3-AS1, ALKBH4, ALKBH5, ALKBH6, ALKBH7, ALKBH8, ALLC, ALMS1, ALOX12B, ALOX12P2, ALOX5,
ALOX5AP, ALOXE3, ALPK2, ALPK2-AS1, ALPK3, ALPL, ALS2, ALS2CL, ALYREF, AMACR, AMANZI, AMBP, AMBRA1, AMD1, AMDHD1, AMDHD2, AMER1, AMER3, AMFR, AMH, AMIGO1, AMIGO2, AMIGO3, AMMECR1, AMMECR1L,
AMN, AMN1, AMN1-AS1, AMOT, AMOTL1, AMOTL2, AMPD2, AMPD3, AMT, AMZ1, AMZ2, AMZ2P1, ANAPC1, ANAPC10, ANAPC11, ANAPC13, ANAPC15, ANAPC16, ANAPC2, ANAPC4, ANAPC5, ANAPC7, ANG, ANGEL1, ANGEL2,
ANGPTL1, ANGPTL2, ANGPTL4, ANGPTL8, ANK1, ANK2, ANK3, ANKAR, ANKDD1A, ANKDD1B, ANKEF1, ANKFY1, ANKH, ANKHD1, ANKHD1-DT, ANKHD1-EIF4EBP3, ANKIB1, ANKLE1, ANKLE2, ANKMY1, ANKMY2, ANKRA2, ANKRD1, ANKRD10, ANKRD11,
ANKRD11-AS2, ANKRD12, ANKRD13A, ANKRD13B, ANKRD13C, ANKRD13C-DT, ANKRD13D, ANKRD16, ANKRD17, ANKRD17-DT, ANKRD18B, ANKRD19P, ANKRD2, ANKRD20A11P, ANKRD20A18P, ANKRD20A5P, ANKRD23, ANKRD24, ANKRD27, ANKRD28, ANKRD29, ANKRD30A, ANKRD30B, ANKRD31, ANKRD33,
ANKRD33B, ANKRD34A, ANKRD34B, ANKRD34C-AS1, ANKRD35, ANKRD36, ANKRD36B, ANKRD36C, ANKRD37, ANKRD39, ANKRD40, ANKRD42, ANKRD42-DT, ANKRD44, ANKRD45, ANKRD46, ANKRD49, ANKRD50, ANKRD52, ANKRD54, ANKRD55, ANKRD55-AS1, ANKRD6, ANKRD62, ANKRD63,
ANKRD65, ANKRD9, ANKS1A, ANKS1B, ANKS3, ANKS4B, ANKS6, ANKZF1, ANLN, ANO1, ANO10, ANO3, ANO4, ANO6, ANO7, ANO8, ANO9, ANP32A, ANP32B, ANP32E, ANPEP, ANTKMT, ANTXR1, ANTXR2, ANTXRL,
ANXA11, ANXA2, ANXA2R, ANXA2R-AS1, ANXA3, ANXA4, ANXA5, ANXA6, ANXA7, ANXA8, ANXA9, AOAH, AOC1, AOC2, AOC4P, AOPEP, AOX1, AOX2P, AP000282.1, AP000317.1, AP000347.2, AP000350.5, AP000355.1, AP000424.2, AP000472.1,
AP000640.1, AP000692.2, AP000757.2, AP000769.2, AP000781.1, AP000821.1, AP000842.1, AP000855.1, AP000864.1, AP000879.2, AP000892.1, AP000894.3, AP000894.4, AP000936.1, AP000943.1, AP001021.3, AP001029.1, AP001046.1, AP001062.1, AP001062.2, AP001062.3, AP001063.1, AP001107.2, AP001107.3, AP001107.5,
AP001160.2, AP001160.3, AP001178.1, AP001178.3, AP001189.5, AP001267.1, AP001267.2, AP001269.4, AP001330.4, AP001363.2, AP001412.1, AP001432.1, AP001437.1, AP001439.1, AP001442.1, AP001453.1, AP001469.3, AP001476.2, AP001476.3, AP001619.1, AP001652.1, AP001781.1, AP001880.2, AP001893.3, AP001970.1,
AP002358.1, AP002360.2, AP002433.1, AP002439.1, AP002478.2, AP002518.2, AP002761.2, AP002761.4, AP002768.1, AP002770.1, AP002802.1, AP002856.2, AP002856.3, AP003031.1, AP003049.2, AP003064.2, AP003068.1, AP003119.1, AP003119.3, AP003123.1, AP003128.1, AP003174.1, AP003174.2, AP003306.1, AP003306.2,
AP003354.2, AP003393.1, AP003396.3, AP003419.2, AP003419.3, AP003472.2, AP003498.1, AP003555.2, AP003559.1, AP003900.1, AP004609.1, AP004609.3, AP005120.1, AP005131.3, AP005137.2, AP005202.1, AP005203.1, AP005264.4, AP005329.3, AP005482.2, AP005901.2, AP006287.2, AP006295.1, AP006621.1, AP1AR,
AP1B1, AP1G1, AP1G2, AP1M1, AP1M2, AP1S1, AP1S2, AP2A1, AP2A2, AP2B1, AP2M1, AP2S1, AP3B1, AP3B2, AP3D1, AP3M1, AP3M2, AP3S1, AP3S2, AP4B1, AP4E1, AP4M1, AP4S1, AP5B1, AP5M1,
AP5S1, AP5Z1, APAF1, APBA1, APBA2, APBA3, APBB1, APBB1IP, APBB2, APBB3, APC, APC2, APEH, APEX1, APEX2, APH1A, APH1B, API5, APIP, APLF, APLN, APLNR, APLP1, APLP2, APMAP,
APOA1, APOA2, APOA4, APOA5, APOB, APOBEC1, APOBEC3B, APOBEC3C, APOBEC3D, APOBEC3G, APOBEC3H, APOBR, APOC2, APOC3, APOC4, APOE, APOF, APOL1, APOL2, APOL3, APOL4, APOLD1, APOM, APOO, APOOL,
APP, APP-DT, APPBP2, APPL1, APPL2, APRT, APTR, APTX, AQP10, AQP3, AQP4-AS1, AQP6, AQP7, AQR, ARAF, ARAP1, ARAP2, ARAP2-AS1, ARAP3, ARB2A, ARCN1, AREG, ARF1, ARF3, ARF4,
ARF5, ARF6, ARFGAP1, ARFGAP2, ARFGAP3, ARFGEF1, ARFGEF1-DT, ARFGEF2, ARFGEF3, ARFIP1, ARFIP2, ARFRP1, ARG2, ARGLU1, ARHGAP1, ARHGAP10, ARHGAP11A, ARHGAP11B-DT, ARHGAP12, ARHGAP15, ARHGAP17, ARHGAP18, ARHGAP20, ARHGAP21, ARHGAP22,
ARHGAP23, ARHGAP24, ARHGAP25, ARHGAP26, ARHGAP27, ARHGAP27P1-BPTFP1-KPNA2P3, ARHGAP28, ARHGAP29, ARHGAP29-AS1, ARHGAP30, ARHGAP31, ARHGAP31-AS1, ARHGAP32, ARHGAP33, ARHGAP39, ARHGAP4, ARHGAP40, ARHGAP42, ARHGAP45, ARHGAP5, ARHGAP8, ARHGAP9, ARHGDIA, ARHGDIB, ARHGDIG,
ARHGEF1, ARHGEF10, ARHGEF10L, ARHGEF11, ARHGEF12, ARHGEF16, ARHGEF17, ARHGEF17-AS1, ARHGEF18, ARHGEF19, ARHGEF2, ARHGEF2-AS1, ARHGEF2-AS2, ARHGEF26, ARHGEF26-AS1, ARHGEF28, ARHGEF3, ARHGEF33, ARHGEF37, ARHGEF39, ARHGEF4, ARHGEF4-AS1, ARHGEF40, ARHGEF6, ARHGEF7,
ARHGEF9, ARID1A, ARID1B, ARID2, ARID3A, ARID3B, ARID4A, ARID4B, ARID5A, ARID5B, ARIH1, ARIH2, ARIH2OS, ARK2C, ARK2N, ARL1, ARL10, ARL11, ARL14EP, ARL14EPL, ARL15, ARL16, ARL17A, ARL2, ARL2-SNX15,
ARL2BP, ARL2BPP5, ARL3, ARL4A, ARL4C, ARL4D, ARL5A, ARL5B, ARL5C, ARL6, ARL6IP1, ARL6IP4, ARL6IP5, ARL6IP6, ARL8A, ARL8B, ARL8BP1, ARLN, ARMC1, ARMC10, ARMC12, ARMC2, ARMC5, ARMC6, ARMC7,
ARMC8, ARMC9, ARMCX3, ARMCX4, ARMCX5, ARMCX5-GPRASP2, ARMH1, ARMH2, ARMH3, ARMH4, ARNT, ARPC1A, ARPC1B, ARPC2, ARPC3, ARPC4, ARPC4-TTLL3, ARPC5, ARPC5L, ARPIN, ARPIN-AP3S2, ARPP19, ARPP21, ARRB1, ARRB2,
ARRDC1, ARRDC1-AS1, ARRDC2, ARRDC3, ARRDC3-AS1, ARRDC4, ARSA, ARSB, ARSD, ARSF, ARSG, ARSH, ARSI, ARSK, ART3, ART5, ARV1, ARVCF, ARX, ASAH1, ASAP1, ASAP2, ASAP3, ASB1, ASB13,
ASB16-AS1, ASB2, ASB4, ASB6, ASB7, ASB8, ASCC1, ASCC2, ASCC3, ASCL1, ASF1A, ASF1B, ASGR1, ASGR2, ASH1L, ASH2L, ASIC1, ASIC2, ASIC3, ASIC4, ASL, ASNS, ASNSD1, ASPA, ASPDH,
ASPG, ASPH, ASPHD1, ASPHD2, ASPNAT, ASPSCR1, ASRGL1, ASS1, ASTE1, ASTL, ASTN2, ASXL1, ASXL2, ASXL3, ASZ1, ATAD1, ATAD2, ATAD2B, ATAD3A, ATAD3B, ATAD5, ATAT1, ATCAY, ATE1, ATF1
